# naris epithelium

Organism: Mus musculus
Source: Alliance of Genome Resources curated wild-type expression
Aspect: anatomical structure

Genes expressed here (2):
- Lgals7 (lectin, galactose binding, soluble 7): (TS22, RNA in situ) PMID:10410902
- Por (cytochrome p450 oxidoreductase): (TS21, RNA in situ) PMID:10633870; (TS24, RNA in situ) PMID:10633870

Further genes annotated to more specific terms (70):
Actl6a Sorl1 Lypd1 Gpx7 Bnip3 Lmod3 Spred2 Arf4 Erbb3 Ccdc3 Dlx1 Pfkp Pdcd4 Pla2g7 Prom2 Mtcl1 Utrn Crabp2 Gclc Nedd9 Notch1 Jup Plekha1 Fras1 Capg
Ncapg Cxxc4 Prkci Dmkn Vav3 Tmem184a Has3 Barx2 Nherf1 Fat2 Ptpn3 Emb Ccno Slc6a15 Brme1 Ttc22 Nckap5 Firre Syt1 Tmprss11d Cep83 Cxadr Ier3ip1 Rps27l Hsd17b11
Hs6st1 Myh14 Six3os1 Tmtc2 Tgm1 Dsg2 Esrp2 Stk10 Fam81a Ide Ddhd1 Serpinb5 Hpn Emp2 Tpd52 Ehf Smarcd2 Wdpcp 2900026A02Rik Cobl

Identifier: EMAPA:35959
Parent terms: is a nasal epithelium; part of naris
Child terms with annotated genes: posterior naris epithelium (7); anterior naris epithelium (63); external naris epithelium (54)
